# Neuronal loss in central nervous system

Organism: Homo sapiens
Source: Enrichr library DisGeNET
Set type: genes associated with a disease
Resource: https://www.disgenet.org

Genes (32):
- BRAT1 (BRCA1 associated ATM activator 1)
- BSCL2 (BSCL2 lipid droplet biogenesis associated, seipin)
- C9orf72 (C9orf72-SMCR8 complex subunit)
- CCDC88A (coiled-coil and HOOK domain protein 88A)
- CHMP2B (charged multivesicular body protein 2B)
- CSF1R (colony stimulating factor 1 receptor)
- CTSD (cathepsin D)
- FIG4 (FIG4 phosphoinositide 5-phosphatase)
- FUS (FUS DNA/RNA binding protein)
- GRN (granulin precursor)
- HTT (huntingtin)
- KCNT1 (potassium sodium-activated channel subfamily T member 1)
- MAPT (microtubule associated protein tau)
- NARS2 (asparaginyl-tRNA synthetase 2, mitochondrial)
- NPC1 (NPC intracellular cholesterol transporter 1)
- NR4A2 (nuclear receptor subfamily 4 group A member 2)
- PDYN (prodynorphin)
- PIGA (phosphatidylinositol glycan anchor biosynthesis class A)
- PLA2G6 (phospholipase A2 group VI)
- POLG (DNA polymerase gamma, catalytic subunit)
- PRNP (prion protein (Kanno blood group))
- PSAP (prosaposin)
- PSEN1 (presenilin 1)
- SCO2 (synthesis of cytochrome C oxidase 2)
- SERPINI1 (serpin family I member 1)
- SLC9A6 (solute carrier family 9 member A6)
- SNCAIP (synuclein alpha interacting protein)
- TBCD (tubulin folding cofactor D)
- TBP (TATA-box binding protein)
- VAC14 (VAC14 component of PIKFYVE complex)
- VAPB (VAMP associated protein B and C)
- ZNHIT3 (zinc finger HIT-type containing 3)
